Organism: Homo sapiens
Source: miEAA, miRTarBase mature

microRNAs (3):
hsa-miR-218-5p, hsa-miR-331-3p, hsa-miR-484

microRNA set: CLEC16A
